Organism: Homo sapiens
Source: ChIP-Atlas target genes
Method: ChIP-seq peaks within 1 kb of the transcription start site, averaged over public experiments; at most 1,000 genes are listed

Genes ranked by mean peak score (1000):
NPAS4 XKR7 IQSEC3 TMEM45A SEPTIN9 HTR5A CCDC88A HLCS CELSR3 SIX5 RAB37 L1CAM RANBP3 MTRNR2L2 TGIF1 GLRA1 CPLX2 PITX3 TRAFD1 BARHL1 MTRNR2L8 MPG CHGB EPHA10 SNAP25
SIPA1 SP7 DLC1 SLC45A4 PTPRS TATDN2 CDIP1 NCKAP5L HES3 LHFPL5 HPCA STEAP1 ANPEP MAP3K8 PEDS1-UBE2V1 PEDS1 ABCC6 TMEM59L NTSR2 LEMD3 SLC7A6OS PRMT7 VWC2L CCDC92B GCFC2
TPM4 MRPL34 H4C12 CHRNB2 ZNF383 ANKRD36C EVI5 NXPH3 SCRT2 GLT8D1 HEMK2 MMP24 HBQ1 NPPB SST ZNF23 KLF11 RNF130 PMS2 ANKRD36 AIMP2 PRR3 PTPRN SLC39A3 ODC1
AATF WDR36 UBE2Q1 NDE1 MARF1 RBM28 GDAP1L1 KDM3A LRRC59 CCDC34 VGF ATF3 MAPK8IP2 E2F6 PPCDC TCIRG1 PCNA KCNK12 ZFYVE27 SPOP DNAJC6 OGDHL NBPF1 VAT1 TINF2
LOC112694756 HMGA1 RFC1 ANK1 MFF BCL2L13 CRKL ENOSF1 USP14 SLBP IKZF3 PLEKHM3 RMND5A C11orf91 HDAC2 EIF3C PLD1 DTD2 DHRS4L2 DHDDS TIGD1 KATNA1 EIF4E2 GTF3C3 NOMO3
NOMO1 ZNF133 TRIM44 CMTR2 TMEM106B RABGGTA LRP2BP ANKRD37 USP42 ZBTB18 SEZ6 SAYSD1 STK25 SLC25A51 C10orf88 UNC80 SPAG4 CEP295 GRM1 CHRM4 CCNL1 TACR1 STX16 PET117 KXD1
KAT14 CACYBP CENPA TM9SF1 RPL31 TNNI2 PPM1K MRPL3 SLC25A10 AIP NEURL2 CTSA NSFL1C RCOR2 LCAT HDAC4 PEX3 ADAT2 SLC12A5 G6PC3 WTAP SOD2 SLC25A11 RNF167 PSMD3
LDAH FANCL CHGA CNPY3 PRKDC MCM4 CACNA1G NHEJ1 HCFC2 GLT8D2 TASOR DHRS4 NUBP1 POLR2J3 ZNF292 MIA2 CRH SVOP POLR3E OST4 CKLF-CMTM1 CKLF ZBTB35 SCAPER KLF13
TMEM242 PCNX4 BIRC6 NOC3L WDR74 KANSL3 STAT1 PRTG C14orf119 ACIN1 TAMALIN MRPL58 EPM2A CASC3 TERT NRL MAGED4B MAGED4 HS3ST3B1 PLRG1 TSEN54 SCGN GINS1 CASKIN2 AHCY
LUC7L ANKAR RBM18 NR1D1 MRRF IPO4 PIK3R3 ANKRD36B THOC3 MTF2 FBXO33 MRPS5 FAM227B EIF3B DTWD1 BCL7B MOB4 ARL6IP1 POLE4 CSTF1 AURKA SNAI2 RAB5IF NUP62 IL4I1
ATF5 TSKU PHLDB1 FAM177A1 PGBD5 CNTRL C5 BRMS1L MRTFB COG7 CCDC107 ABCB6 SF3A2 PLEKHJ1 CPPED1 USPL1 HMGB1 IRF9 TTPAL TOB2 PPP1R3C CDK5RAP3 RNASEH1 ATIC SNRPB
PTDSS1 NRSN1 NOP14 NAGK MTERF3 GRK4 COMMD1 CCT4 HEATR5A EXD1 CHP1 ANAPC11 ALYREF CPQ ALKBH2 LTV1 AMZ2 TMX3 CERS6 CCDC102B TRDMT1 RSPH3 COX5B NOL7 TMEM169
SLC25A21 PECR DNAJC11 HECTD1 AGPS AARS2 SLC25A13 ZSCAN30 ZNF473 VRK3 SPATA2 NME1-NME2 NME1 TCFL5 PHF1 SRP19 MSH5 VRK2 NAA20 AP1G2 HNRNPD AXL CSE1L AAR2 TEX14
SEH1L RAD51C EIF4A3 CSRP1 ZNF337 PSMF1 H4C3 EBAG9 H4C2 STAT3 SRSF7 STK4 RBL1 ITPRID2 MFAP3 FAM114A2 EZH1 H4C11 TEAD3 ZNF219 ZNF783 PUM2 KIF2A UTP11 SRRM3
MAD2L1BP PRMT5 GINS3 FITM2 AHI1 ZCCHC7 RAE1 MRPL10 LRRC46 EBPL TRPC4AP SRSF6 SCFD1 NUF2 NANP LMCD1 RAD50 PHF3 DDX1 RPS6 NME6 NCOA3 IDH3B EIF3CL CCDC83
MED31 C17orf100 TRIP4 ZCCHC3 USP4 HMGN3 MED23 ANO10 ABHD5 TMEM69 RPS7 COPS6 XRN2 NOB1 MOGAT1 EAPP DHX40 DYNLT2 RSL1D1 RPL37A ERMARD AKR1A1 XRCC5 PTP4A2 AKAP19
H4C15 H4C14 ZNF451 TBCD PARL MRPL40 HIRA CDCA7 ARFGAP3 SDC1 KCTD5 TUBG2 SEZ6L2 PNPO MTIF2 COPS7A CDC27 ASPHD1 XKR9 TMED4 SLC25A36 S1PR2 LACTB2 H3C3 USP40
PIGU ZSCAN31 RIOK2 PLEKHG4 ATP5MC2 ASNSD1 ASDURF TCAIM SULT6B1 CEBPZOS ABHD12 NHLRC1 SURF6 PRMT9 LRP6 GXYLT1 EFHD1 SECISBP2 RPS3A PCYOX1 IPO7 GEMIN7 EXOSC6 ZBTB9 ZBTB45
SARAF DDX19B DCLRE1C METTL9 HSPE1-MOB4 HSPE1 HSPD1 DPY19L4 SCRT1 G2E3 EIF2S2 ZNF48 RPL37 NUDT4 MIEN1 EFCAB13 SNRPB2 LSM2 HM13 LCLAT1 HSPA1B GDAP1 ACSL3 WDR35 SGK3
SCAND1 ELOVL3 DUS2 DDX28 ATP7B ALG11 GMCL1 UCKL1 RNF187 NSUN5 CD320 THNSL1 TBC1D13 LAMTOR5 SRSF2 MFSD11 TUBGCP3 SPRED2 RRBP1 FAAH SACM1L ROMO1 NFS1 GATAD2A EPHX2
EIF2D DENND6A FAABTP TMEM186 TMA16 PMM2 HDDC2 EIF2B3 DPY30 TRAPPC6B SDHAF4 SCAF11 PYURF PIGY HERC3 EXOC2 DR1 SPHK1 POGK PKP4 LATS1 FOXN2 CDK5RAP1 POLR1B L3HYPDH
JKAMP TRIM25 HES6 CYP27A1 PALB2 DCTN5 PLS1 LRPPRC KDM8 GTF2H2C_2 GTF2H2C TRMT11 ESYT3 PSMD7 PMS1 PKIG PDCL3 ORMDL1 FRA10AC1 CCNC ABCA3 IFT70A TMEM181 NDUFAF5 LONP2
ESF1 EDEM2 ABCC11 VPS35 TACO1 PTPDC1 PTGES3 PNPT1 PAQR4 ACYP2 ZNF343 EIF1 DNAJC10 CDIPT RPL10A PDXDC1 NPM1 NABP1 FER F7 CNPPD1 STK35 FUS ZNF335 NUDT7
ACSL6 SMIM26 NGEF IFNAR1 FRG1 ATRN RPL27 COQ8A ATXN2L ADI1 WFDC3 TOMM34 TAF8 PCIF1 PC PBLD HNRNPH3 DNTTIP1 TSEN15 TMX4 SAAL1 RGPD8 RGPD6 RGPD5 MSH6
HAAO CC2D1A CBX1 BRME1 PRORP PPP2R3C DDX19A CEP131 STAR SGF29 MRPL39 MAZ CSNK2A1 NARF GDI2 FAM86B1 ASAH1 BIRC5 ZC3H6 RPS15A FANCD2 FAAP20 DCPS VPS29 UNK
TMEM230 RAD9B MARCHF4 EPB41L4B CIMIP6 OPA1 PMPCB KAT5 ERCC3 SMPD3 RPP38 RPL22 MRPL38 WDR45B NID1 MSH2 MOGS GTF3A SRSF5 MRM3 GLOD4 ENKUR APMAP PLEKHG2 MRS2
LDHA DNAJA2 COPS7B PMVK NXF1 DEF6 C15orf61 STT3B SRXN1 SLC51B MXD1 CRLS1 TAOK2 OLA1 MIS18BP1 GPR78 TSPAN10 PNN PDE4C NPLOC4 LARP1 ZSCAN5A SPRYD4 SLX1B SLX1A
RPN2 POLR1H MROH8 DIABLO C1orf116 BOLA2B BOLA2-SMG1P6 BOLA2 BBS5 ATP5F1B ALG6 VPS52 RPS18 PHF20 NPRL2 NFATC3 KLHL12 CYB561D2 IFT38 TUBD1 TOB1 RPS6KB1 REX1BD GPN1 DPP8
CCDC121 ZFR SLC35A3 HUS1 TIMM21 FBXO15 COQ10A BRAF ATP5MC3 VPS16 TRMT6 SRRT SLC35F5 SEC23A PCED1A MTMR2 MRPL44 MCM8 USP37 RWDD1 KRI1 DDX50 CNOT9 CFDP1 ZNG1A
ALDH3A2 THUMPD2 SMG1 RPIA OSBPL8 LGALS3BP CCDC43 RTEL1 METTL3 MC1R ANKRD46 THTPA FASTKD4 KDSR FOXRED2 DCAF11 TSLIG1 SNX17 RPTOR RIOK1 RBBP4 EIF2B4 CAGE1 SAR1B RMDN2
CDPF1 ADK TMEM14A ST8SIA1 SCAMP5 RRN3 PRRC2A NOMO2 TTC9C SETD6 NOP9 MST1 HNRNPUL2 DHRS1 UBE2S COA7 THUMPD1 SNAI1 RUNDC3A RPP21 PRKN PACRG GPT2 DNER CLN5
ABCF1 ZNF248 TXLNA SULT1A4 SULT1A3 RIF1 PTPN1 PLLP PIP4P1 NCK1 DDX42 CCDC47 RNF149 NUP54 FANCA MTRFR ACBD4 FZD5 CEP135 ACAD9 AARS1 SLC35E2A ZNF341 ZNF180 STK38
NPDC1 FABP1 DUSP12 DCP1A SPATC1L NCOA5 NUCLEOLIN XPO5 TTC28 PSME3 POLH GRIA2 COX18 AP3B2 STX18 SGTA HLTF DNA2 ARL2BP ZNF843 TMEM268 OSCP1 GTF3C4 DDX31 DDX11
ARHGDIA ZSCAN12 TXNDC15 TAF10 SUMF2 REXO5 NAPB ERI2 DOHH TAF5 RNF6 PTCD1 POMT2 GSTZ1 CPSF4 ZNF420 SERPINA5 GPCPD1 DYNC2I1 C18orf21 TRIM67 SERPINE1 RBM34 MNAT1 GEMIN2
ERCC6L2 SLC30A6 PRMT2 MYH7B LOC389831 GSS DBP CDC16 ARL14EP TEFM NUDT15 NR1H3 INTS12 GSTCD GCA DCXR CUTA ACP2 SRP54 RBBP9 PPP1CB PGD NAGA H3-3B ZNG1B
ARPC2 AFF4 ZSWIM7 IFT70B TTC19 SNW1 SEC14L1 SDR39U1 DNAJB2 UGGT1 RARS2 PARP9 ORC3 DTX3L DNAJC9 ALG1 MTHFD1 MSL2 KCNH4 CPNE4 ZC3H7A SF3A3 RNF227 GSTA4 FTCDNL1
C4B_2 C4B TMEM51 SCG3 FMNL3 COPS8 COA1 VCPKMT RRP9 PBK PARP3 CFL2 APOB TRIM37 SIRT4 RMND1 PM20D2 NXT1 EEF1AKMT2 DCPH1 UTS2R TTI1 RPRD1B MGA IARS1
GOPC WDR33 THUMPD3 SRP14 SOX12 SMPDL3A NDUFAF2 MRPS10 MRPL53 ERCC8 BAIAP2 AK2 ADSL MLH3 FBXL17 ZSCAN25 SEC61A2 LRRC37A3 ENO1 DCP1B TTC7A MCFD2 MAPK6 GORASP2 BLCAP
ZFAND5 STIP1 SLF2 PHF10 PDE7A NECAP2 MRPL45 KIAA1586 GFPT1 DDX59 OPRM1 DCAF10 CLPP CDC73 ZFP30 TM9SF4 MAPK14 L2HGDH HSCB GNL1 DMAC2L CHEK2 ZNRF2 ZNF205 ZGPAT
RPUSD4 SIRAL1 CLK1 AURKAIP1 ARFRP1 ANKEF1 ZNF721 TIMP4 RPL36 PIGG LIMS1 FAN1 ARL8B TMEM127 STMN3 RPH3AL MLLT1 SLC71A1 DTX2 DPP9 CIAO1 AP3S2 USH1G OTOP2 NUS1

Factor: ZBTB42 (zinc finger and BTB domain containing 42)
